voltage-gated calcium channel activity (GO:0005245)
Caenorhabditis elegans, WormEnrichr library GO Molecular Function GeneRIF

Set type: genes linked to the term through PubMed papers that mention both

Genes (12):
dop-3, egl-19, gar-3, grk-2, kin-1, nca-2, slo-2, unc-2, unc-36, unc-77, unc-8, unc-80
